Organism: Homo sapiens
Source: Harmonizome dataset HMDB Metabolites of Enzymes
Set type: metabolite
Association: protein-metabolite associations by manual literature curation
Measurement: association by literature curation

Genes (34):
- LIPC (lipase C, hepatic type)
- APOA4 (apolipoprotein A4)
- CPT2 (carnitine palmitoyltransferase 2)
- MOGAT3 (monoacylglycerol O-acyltransferase 3)
- PNLIP (pancreatic lipase)
- SLC27A1 (solute carrier family 27 member 1)
- LPL (lipoprotein lipase)
- PNPLA4 (patatin like domain 4, phospholipase and triacylglycerol lipase)
- LIPG (lipase G, endothelial type)
- APOC3 (apolipoprotein C3)
- DGAT2 (diacylglycerol O-acyltransferase 2)
- APOE (apolipoprotein E)
- APOB (apolipoprotein B)
- PLB1 (phospholipase B1)
- MTTP (microsomal triglyceride transfer protein)
- CPT1B (carnitine palmitoyltransferase 1B)
- CES1 (carboxylesterase 1)
- CEL (carboxyl ester lipase)
- PNPLA3 (patatin like domain 3, 1-acylglycerol-3-phosphate O-acyltransferase)
- LIPF (lipase F, gastric type)
- PNLIPRP1 (pancreatic lipase related protein 1)
- CD36 (CD36 molecule (CD36 blood group))
- LIPE (lipase E, hormone sensitive type)
- DGAT1 (diacylglycerol O-acyltransferase 1)
- MOGAT1 (monoacylglycerol O-acyltransferase 1)
- MOGAT2 (monoacylglycerol O-acyltransferase 2)
- P4HB (prolyl 4-hydroxylase subunit beta)
- CETP (cholesteryl ester transfer protein)
- APOA5 (apolipoprotein A5)
- CPT1A (carnitine palmitoyltransferase 1A)
- PNLIPRP2 (pancreatic lipase related protein 2 (gene/pseudogene))
- APOA1 (apolipoprotein A1)
- MGLL (monoglyceride lipase)
- LIPA (lipase A, lysosomal acid type)

Gene list: TG(16:0/20:2n6/20:3n6)
Link: http://www.hmdb.ca/metabolites/HMDB44321
